Gene list: MP_DECREASED_CHOLESTEROL_EFFLUX
Species: Mus musculus
Database: MSigDB 2026.2.Mm, Mammalian Phenotype Ontology
Description: reduced level of removal of excess cholesterol from cells by an active transport pathway
Exact source: MP:0003193

Members (9):
- Abca1 (ATP-binding cassette, sub-family A member 1)
- Abca12 (ATP-binding cassette, sub-family A member 12)
- Abcg1 (ATP binding cassette subfamily G member 1)
- Apoa1 (apolipoprotein A-I)
- Apof (apolipoprotein F)
- Hp (haptoglobin)
- Mexis (macrophage expressed LXRa(NR1H3)-dependent amplifier of Abca1 transcription lncRNA)
- Nceh1 (neutral cholesterol ester hydrolase 1)
- Rxrb (retinoid X receptor beta)
